Gene set: Vaccinia virus soluble interferon-gamma receptor-like protein (gene: B8R)
Species: Homo sapiens
Database: Enrichr library Virus-Host PPI P-HIPSTer 2020
Set type: human proteins that interact, or are predicted to interact, with a virus or viral protein
Resource: http://phipster.org/

Genes (29):
- FASLG (Fas ligand)
- LILRB2 (leukocyte immunoglobulin like receptor B2)
- VCAM1 (vascular cell adhesion molecule 1)
- SRC (SRC proto-oncogene, non-receptor tyrosine kinase)
- EGFR (epidermal growth factor receptor)
- KIR3DS1 (killer cell immunoglobulin like receptor, three Ig domains and short cytoplasmic tail 1)
- SRPK2 (SRSF protein kinase 2)
- ESR1 (estrogen receptor 1)
- IFNG (interferon gamma)
- STAT1 (signal transducer and activator of transcription 1)
- SUMO2 (small ubiquitin like modifier 2)
- GRB2 (growth factor receptor bound protein 2)
- FN1 (fibronectin 1)
- EZR (ezrin)
- B2M (beta-2-microglobulin)
- F3 (coagulation factor III, tissue factor)
- BRCA1 (BRCA1 DNA repair associated)
- ARHGEF4 (Rho guanine nucleotide exchange factor 4)
- LILRB1 (leukocyte immunoglobulin like receptor B1)
- CD8A (CD8 subunit alpha)
- PFAS (phosphoribosylformylglycinamidine synthase)
- ATM (ATM serine/threonine kinase)
- STAT3 (signal transducer and activator of transcription 3)
- VARS1 (valyl-tRNA synthetase 1)
- DIAPH1 (diaphanous related formin 1)
- SMAD3 (SMAD family member 3)
- UBD (ubiquitin like modifier D)
- MSN (moesin)
- ITGA4 (integrin subunit alpha 4)
